Organism: Mus musculus
Source: miEAA, GO Annotations indirect mature

microRNAs (63):
- mmu-let-7b-5p
- mmu-miR-106a-5p
- mmu-miR-106b-5p
- mmu-miR-1187
- mmu-miR-1198-5p
- mmu-miR-124-5p
- mmu-miR-1251-5p
- mmu-miR-130b-3p
- mmu-miR-136-5p
- mmu-miR-142a-5p
- mmu-miR-17-5p
- mmu-miR-181a-5p
- mmu-miR-181b-5p
- mmu-miR-1930-5p
- mmu-miR-1b-3p
- mmu-miR-1b-5p
- mmu-miR-20a-5p
- mmu-miR-20b-5p
- mmu-miR-212-5p
- mmu-miR-296-3p
- mmu-miR-297a-5p
- mmu-miR-297b-3p
- mmu-miR-297b-5p
- mmu-miR-297c-5p
- mmu-miR-29b-2-5p
- mmu-miR-3100-5p
- mmu-miR-3108-5p
- mmu-miR-331-5p
- mmu-miR-3969
- mmu-miR-450b-3p
- mmu-miR-466a-3p
- mmu-miR-466a-5p
- mmu-miR-466b-3p
- mmu-miR-466c-3p
- mmu-miR-466d-3p
- mmu-miR-466d-5p
- mmu-miR-466e-3p
- mmu-miR-466e-5p
- mmu-miR-466h-5p
- mmu-miR-466i-5p
- mmu-miR-466j
- mmu-miR-466k
- mmu-miR-466l-5p
- mmu-miR-466m-3p
- mmu-miR-466m-5p
- mmu-miR-466n-3p
- mmu-miR-466n-5p
- mmu-miR-466o-3p
- mmu-miR-466p-3p
- mmu-miR-466p-5p
- mmu-miR-466q
- mmu-miR-467g
- mmu-miR-5098
- mmu-miR-5101
- mmu-miR-511-3p
- mmu-miR-5126
- mmu-miR-5128
- mmu-miR-541-5p
- mmu-miR-669m-3p
- mmu-miR-669m-5p
- mmu-miR-743a-3p
- mmu-miR-743b-3p
- mmu-miR-93-5p

microRNA set: regulation of regulatory T cell differentiation (GO:0045589)
